Organism: Caenorhabditis elegans
Source: TargetScan Worm 6.2
Method: predicted from conserved seed matches in 3' UTRs; 8mer sites are usually the strongest, then 7mer-m8 and 7mer-A1

Predicted targets with a conserved site (166):
sms-2, R144.6, efhd-1, F15A8.7, pcca-1, sesn-1, bre-3, C11G10.1, eat-16, daf-12, W06A7.4, epn-1, nfki-1, C15H9.4, R102.11, C50F2.4, dpy-6, slcf-1, sms-5, M60.7, mlk-1, clec-1, F46G10.2, F44E7.5, hif-1,
oaz-1, dml-1, Y32F6A.4, tag-307, kin-29, rfs-1, C15C8.7, myo-3, F57G12.1, F13H10.3, Y71H2AM.3, grd-1, nhl-1, marg-1, slc-25A21, C26B2.8, nhr-88, vps-54, hosl-1, F57A8.1, asm-1, pxf-1, ZK643.5, hrg-3, cyd-1,
flr-4, ZK154.6, F59A3.5, glb-2, nssp-60, best-7, C06A5.3, D2005.6, pitp-1, hecd-1, pnk-4, gpx-4, ZC443.2, rfip-2, hpk-1, R151.4, ZK131.11, R09E10.6, unc-6, asp-1, ccr-4, anoh-1, C29H12.6, F35G2.1, hlh-11,
hsp-12.1, grl-16, F53A10.2, F56C9.8, ccch-1, crb-3, slo-2, glb-1, lips-10, tyr-1, alpha-B-crystallin, T20F10.2, wsp-1, ras-1, nssp-14, H18N23.2, T19H5.4, nac-2, mff-1, daf-5, vpr-1, ztf-16, nssp-57, T25E4.1, pfn-1,
Y53F4B.14, K01B6.3, W05H9.3, agl-1, C47D12.2, rpm-1, sta-2, paqr-1, F57G12.2, nhr-137, fat-1, Y38A10A.2, zip-3, nlf-1, pkg-2, nprl-3, clc-5, prk-2, icd-1, mdt-15, dur-1, spas-1, lin-29, lfe-2, ZC449.4,
sid-3, acdh-7, dop-2, C05E11.3, lin-44, pqn-73, M02B1.3, gmeb-2, tfg-1, acl-5, clip-1, fbxl-1, atf-7, hrg-13, glb-20, kpc-1, egl-3, gcy-28, rpn-6.1, cpr-9, ipla-2, fkh-8, sphk-1, gtbp-1, F10G8.8,
F33D4.4, W03A5.4, M03B6.3, ints-2, F53C11.4, Y42H9AR.1, gld-2, gap-2, K11D9.3, unc-40, nlp-24, hil-7, idhg-1, Y15E3A.5, K07E1.1, idpp-16

microRNA family (representative): cel-miR-238
